opportunistic bacterial infectious disease
Caenorhabditis elegans, Alliance of Genome Resources disease annotations

A bacterial infectious disease that results in infection by bacteria in individuals whose host defense mechanisms have been compromised.

Identifier: DOID:0050340
Parent terms: is a bacterial infectious disease
Evidence codes: IEA electronic annotation

Associated genes (4):
- akir-1 (Akirin): implicated via orthology, IEA based on akirin (Dme)
- pdr-1 (E3 ubiquitin-protein ligase parkin;RBR-type E3 ubiquitin transferase;Ubiquitin-like domain-containing protein): implicated via orthology, IEA based on park (Dme)
- swsn-1 (SANT domain-containing protein;SWI/SNF complex subunit SMARCC2;SWIRM-assoc_1 domain-containing protein): implicated via orthology, IEA based on mor (Dme)
- swsn-4 (SWI/SNF chromatin remodeling complex core catalytic subunit swsn-4): implicated via orthology, IEA based on brm (Dme)
